# PMC12486367-Supplementary_Data2.pdf-157-RORC_RORC

Organism: Homo sapiens
Source: Harmonizome dataset Rummagene Transcription Factor Associations 2026
Set type: transcription factor
Association: gene-transcription factor associations from automated text-mining of biomedical literature
Measurement: association by text-mining

Genes (58):
- PBX1 (PBX homeobox 1)
- SGK3 (serum/glucocorticoid regulated kinase family member 3)
- PSEN1 (presenilin 1)
- SEC24B (SEC24 homolog B, COPII component)
- MLF2 (myeloid leukemia factor 2)
- ASPA (aspartoacylase)
- ELAC2 (elaC ribonuclease Z 2)
- UGP2 (UDP-glucose pyrophosphorylase 2)
- PPARGC1A (PPARG coactivator 1 alpha)
- NBDY (negative regulator of P-body association)
- BRAF (B-Raf proto-oncogene, serine/threonine kinase)
- OLFML2A (olfactomedin like 2A)
- ERLIN2 (ER lipid raft associated 2)
- PSMB3 (proteasome 20S subunit beta 3)
- ARRDC2 (arrestin domain containing 2)
- UBE2G1 (ubiquitin conjugating enzyme E2 G1)
- HECA (HECA ribonucleoprotein granule regulator)
- CPED1 (cadherin like and PC-esterase domain containing 1)
- NDUFA6 (NADH:ubiquinone oxidoreductase subunit A6)
- NR2F1 (nuclear receptor subfamily 2 group F member 1)
- CHN1 (chimerin 1)
- FDX1 (ferredoxin 1)
- NXT1 (nuclear transport factor 2 like export factor 1)
- LSM6 (LSM6 homolog, U6 small nuclear RNA and mRNA degradation associated)
- ASB9 (ankyrin repeat and SOCS box containing 9)
- CD7 (CD7 molecule)
- DPM3 (dolichyl-phosphate mannosyltransferase subunit 3, regulatory)
- ITGA5 (integrin subunit alpha 5)
- SLC25A13 (solute carrier family 25 member 13)
- LRRC3 (leucine rich repeat containing 3)
- HSP90AB1 (heat shock protein 90 alpha family class B member 1)
- DENND2A (DENN domain containing 2A)
- VPS53 (VPS53 subunit of GARP complex)
- TM9SF2 (transmembrane 9 superfamily member 2)
- STT3A (STT3 oligosaccharyltransferase complex catalytic subunit A)
- RTL5 (retrotransposon Gag like 5)
- NAP1L2 (nucleosome assembly protein 1 like 2)
- SDCBP (syndecan binding protein)
- SUMF1 (sulfatase modifying factor 1)
- ROBO1 (roundabout guidance receptor 1)
- TMEM243 (transmembrane protein 243)
- TENT2 (terminal nucleotidyltransferase 2)
- SUN1 (Sad1 and UNC84 domain containing 1)
- IGFBP2 (insulin like growth factor binding protein 2)
- TAPT1 (transmembrane anterior posterior transformation 1)
- HAVCR1 (hepatitis A virus cellular receptor 1)
- CISH (cytokine inducible SH2 containing protein)
- CRBN (cereblon)
- RNPEPL1 (arginyl aminopeptidase like 1)
- SLC35F5 (solute carrier family 35 member F5)
- VIM (vimentin)
- SURF1 (SURF1 cytochrome c oxidase assembly factor)
- FBXW5 (F-box and WD repeat domain containing 5)
- CYP7B1 (cytochrome P450 family 7 subfamily B member 1)
- IMPDH2 (inosine monophosphate dehydrogenase 2)
- SELENON (selenoprotein N)
- RAPGEF2 (Rap guanine nucleotide exchange factor 2)
- H2AZ2 (H2A.Z variant histone 2)

Study: PMC12486367
